newborn respiratory distress syndrome
Drosophila melanogaster, Alliance of Genome Resources disease annotations

A respiratory failure that is characterized by deficiency of the surfactant coating the inner surface of the lungs, by failure of the lungs to expand and contract properly during breathing with resulting collapse, and by the accumulation of a protein-containing film lining the alveoli and their ducts.

Identifier: DOID:12716
Synonyms: NEONATAL RESPIRATORY DISTRESS; Neonatal Respiratory Distress Syndrome; pulmonary hypoperfusion syndrome of newborn; respiratory distress syndrome of newborn
Parent terms: is a respiratory failure; is a lung disease; is a Premature Infant Diseases
Evidence codes: IEA electronic annotation

Associated genes (21):
- Abca3 (ATP binding cassette subfamily A member 3): implicated via orthology, IEA based on ABCA3 (Hsa)
- Ac13E (Adenylyl cyclase 13E): implicated via orthology, IEA based on ADCY9 (Hsa)
- Cat (Catalase): implicated via orthology, IEA based on CAT (Hsa)
- CatB (Catalase B): implicated via orthology, IEA based on CAT (Hsa)
- CCAP-R (Crustacean cardioactive peptide receptor): implicated via orthology, IEA based on NPSR1 (Hsa)
- CG31213 (uncharacterized protein): implicated via orthology, IEA based on ABCA3 (Hsa)
- CG42816 (uncharacterized protein): implicated via orthology, IEA based on ABCA3 (Hsa)
- CG6052 (uncharacterized protein): implicated via orthology, IEA based on ABCA3 (Hsa)
- CG8908 (uncharacterized protein): implicated via orthology, IEA based on ABCA3 (Hsa)
- Ho (Heme oxygenase): marker via orthology, IEA based on HMOX1 (Hsa)
- lectin-21Cb (lectin-21Cb): marker via orthology, IEA based on Sftpd (Rno)
- lectin-24A (lectin-24A): implicated via orthology, IEA based on SFTPD (Hsa)
- LPCAT (Lysophosphatidylcholine acyltransferase): implicated via orthology, IEA based on LPCAT1 (Hsa)
- Nach (nach): marker via orthology, IEA based on SCNN1B (Hsa)
- ppk16 (pickpocket 16): marker via orthology, IEA based on SCNN1B (Hsa)
- Sap-r (Saposin-related): implicated via orthology, IEA based on SFTPB (Hsa)
- scro (scarecrow): implicated via orthology, IEA based on NKX2-1 (Hsa)
- sfl (sulfateless): implicated via orthology, IEA based on Ndst1 (Mmu)
- sima (similar): implicated via orthology, IEA based on Epas1 (Mmu)
- Sod1 (Superoxide dismutase 1): implicated via orthology, IEA based on SOD1 (Hsa)
- Sod3 (Superoxide dismutase 3): implicated via orthology, IEA based on SOD1 (Hsa)
